# plasma membrane pyruvate transport

Organism: Saccharomyces cerevisiae S288C
Source: Gene Ontology annotations
Aspect: biological process
Evidence codes: IMP mutant phenotype

The directed movement of pyruvate, 2-oxopropanoate, across a plasma membrane.

Genes annotated directly (1):
- JEN1 (monocarboxylate/H+ symporter): involved in, IMP PMID:17710650

Identifier: GO:0006849
Parent terms: is a pyruvate transmembrane transport
